Organism: Homo sapiens
Source: TransmiR v3, ChIP-seq

Level 1: binding at a predicted promoter (127):
hsa-mir-6859-2, hsa-mir-4796, hsa-mir-604, hsa-mir-3148, hsa-mir-487b, hsa-mir-11401, hsa-mir-7107, hsa-mir-3680-2, hsa-mir-568, hsa-mir-12118, hsa-mir-150, hsa-mir-3193, hsa-mir-6883, hsa-mir-3145, hsa-mir-5190, hsa-mir-6745, hsa-mir-612, hsa-mir-4734, hsa-mir-326, hsa-mir-4681, hsa-mir-6513, hsa-mir-1243, hsa-mir-5004, hsa-mir-6775, hsa-mir-4317,
hsa-mir-549a, hsa-mir-4644, hsa-mir-4677, hsa-mir-4793, hsa-mir-6867, hsa-mir-4696, hsa-mir-1538, hsa-mir-12136, hsa-mir-9898, hsa-mir-539, hsa-mir-3679, hsa-mir-125b-2, hsa-mir-544a, hsa-mir-595, hsa-mir-759, hsa-mir-9986, hsa-mir-3666, hsa-mir-4304, hsa-mir-6715b, hsa-mir-889, hsa-mir-6506, hsa-mir-582, hsa-mir-8082, hsa-mir-5192, hsa-mir-146a,
hsa-mir-548v, hsa-mir-3142, hsa-mir-4785, hsa-mir-107, hsa-mir-6814, hsa-mir-455, hsa-mir-1256, hsa-mir-6772, hsa-mir-3646, hsa-mir-1293, hsa-mir-7-3, hsa-mir-4522, hsa-mir-608, hsa-mir-5584, hsa-mir-1284, hsa-mir-3664, hsa-mir-99a, hsa-mir-381, hsa-mir-6512, hsa-mir-6730, hsa-mir-5707, hsa-mir-4526, hsa-mir-3622b, hsa-mir-5690, hsa-mir-6744,
hsa-mir-548h-2, hsa-mir-3926-1, hsa-mir-1304, hsa-mir-4726, hsa-mir-7161, hsa-mir-606, hsa-mir-5187, hsa-mir-6823, hsa-mir-6773, hsa-mir-4309, hsa-mir-5186, hsa-mir-4486, hsa-mir-1302-3, hsa-mir-1185-1, hsa-mir-4479, hsa-mir-938, hsa-mir-3926-2, hsa-mir-5093, hsa-mir-6753, hsa-mir-7704, hsa-let-7c, hsa-mir-122b, hsa-mir-6789, hsa-mir-9718, hsa-mir-1185-2,
hsa-mir-4437, hsa-mir-616, hsa-mir-4429, hsa-mir-1227, hsa-mir-1827, hsa-mir-603, hsa-mir-153-2, hsa-mir-181a-2, hsa-mir-12122, hsa-mir-4640, hsa-mir-1302-10, hsa-mir-3150b, hsa-mir-885, hsa-mir-4761, hsa-mir-1296, hsa-mir-6785, hsa-mir-6073, hsa-mir-153-1, hsa-mir-655, hsa-mir-181b-2, hsa-mir-1200, hsa-mir-12128, hsa-let-7i, hsa-mir-101-2, hsa-mir-4660,
hsa-mir-4678, hsa-mir-4729

Level 2: binding at a promoter supported by high-throughput data (67):
- hsa-mir-1236
- hsa-mir-1244-1
- hsa-mir-1253
- hsa-mir-1278
- hsa-mir-1287
- hsa-mir-1292
- hsa-mir-1303
- hsa-mir-1539
- hsa-mir-1914
- hsa-mir-192
- hsa-mir-194-2
- hsa-mir-208b
- hsa-mir-21
- hsa-mir-2909
- hsa-mir-30b
- hsa-mir-30d
- hsa-mir-3115
- hsa-mir-3128
- hsa-mir-3140
- hsa-mir-3150a
- hsa-mir-3163
- hsa-mir-3189
- hsa-mir-3662
- hsa-mir-3680-1
- hsa-mir-375
- hsa-mir-4435-1
- hsa-mir-4435-2
- hsa-mir-4438
- hsa-mir-4448
- hsa-mir-4451
- hsa-mir-4453
- hsa-mir-4457
- hsa-mir-4485
- hsa-mir-4506
- hsa-mir-4646
- hsa-mir-4651
- hsa-mir-4721
- hsa-mir-4727
- hsa-mir-499a
- hsa-mir-5001
- hsa-mir-5009
- hsa-mir-5094
- hsa-mir-548o-2
- hsa-mir-552
- hsa-mir-5692b
- hsa-mir-584
- hsa-mir-586
- hsa-mir-591
- hsa-mir-6125
- hsa-mir-625
- hsa-mir-629
- hsa-mir-647
- hsa-mir-6516
- hsa-mir-6759
- hsa-mir-6766
- hsa-mir-6802
- hsa-mir-6803
- hsa-mir-6804
- hsa-mir-6816
- hsa-mir-6827
- hsa-mir-6837
- hsa-mir-6859-3
- hsa-mir-6862-1
- hsa-mir-7111
- hsa-mir-762
- hsa-mir-877
- hsa-mir-933

Transcription factor: SOX5 (SRY-box transcription factor 5)
